# positive regulation of dopamine secretion

Organism: Homo sapiens
Source: Gene Ontology annotations
Aspect: biological process
Evidence codes: IEA electronic annotation; ISS sequence or structural similarity; TAS traceable author statement

Any process that activates or increases the frequency, rate or extent of the regulated release of dopamine.

Genes annotated directly (2):
- CHRNB2 (cholinergic receptor nicotinic beta 2 subunit): involved in, ISS
- GDNF (glial cell derived neurotrophic factor): involved in, TAS PMID:12358785

Genes annotated directly: involved in, IEA (4):
OPRK1, CXCL12, GRM5, SYT1

Identifier: GO:0033603
Synonyms: up regulation of dopamine secretion; up-regulation of dopamine secretion; upregulation of dopamine secretion
Parent terms: is a regulation of dopamine secretion; is a positive regulation of catecholamine secretion
Regulates: positively regulates dopamine secretion
